Organism: Rattus norvegicus
Source: Alliance of Genome Resources disease annotations
Evidence codes: IEA electronic annotation

Associated genes (2):
- Nppb (natriuretic peptide B): marker via orthology, IEA based on NPPB (Hsa)
- Hspa1a (heat shock protein family A (Hsp70) member 1A): marker via orthology, IEA based on HSPA1A (Hsa)

Disease: systolic heart failure
Heart failure caused by abnormal myocardial contraction during SYSTOLE leading to defective cardiac emptying.
Identifier: DOID:9651
Synonyms: Systolic Heart Failures
Parent terms: is a congestive heart failure
